Transcription factor: VAX1 (ventral anterior homeobox 1)
Species: Homo sapiens
Database: ChEA3, GTEx co-expression library
Content: the 300 genes whose expression follows the factor's most closely across GTEx samples

Co-expressed genes (300):
RGS20 MAPK4 SIX3-AS1 TUBB2B NTSR2 NR2E1 CYP46A1 LYPD1 GPC5 MLC1 CACNG4 CTXN1 GNG7 BAALC PSD2 TTYH1 AQP4 MIR9-1HG METRN GRM3 NKAIN4 MT3 SYNDIG1L YJEFN3 ADCYAP1R1
GABRA4 GABRA2 NIM1K DTNA KCNIP1 LMF1 LIX1 BAALC-AS1 DCLK2 OSTM1-AS1 GABRG1 NPAS3 LINC01551 HHIPL1 GAREM2 KCNH4 HAP1 DDAH1 SOX2 C1QTNF4 HSPBP1 SFXN5 IL17D BCAN OBI1-AS1
PPP1R1B INSYN2A PPP2R2B MMD2 OLFM2 SPEF1 SLC1A2 GPR143 PTPRZ1 FAM171B KCTD17 THRA CTNND2 TP53BP2 NECAB2 ARNT2 CPE HRH3 RAB40B FAM171A1 GDF1 SIX3 PITPNC1 NDP JAKMIP1
NSG2 GNAO1 ETNPPL STON2 CABLES1 GPRC5B CSPG5 PTPN5 NCAN HPCA ATP1B2 GLUD1 FAM120C LRRC3B SLIT1 TMEM158 ARPP19 ENHO DRD1 PON2 TUNAR TSPAN7 TMEM132A DIPK1C DISP3
CDH4 MED29 LINC00290 SNN SLC1A3 SHISA7 PDE1B GAD2 FOXG1 LGI1 MIR9-2HG MEGF10 SCD5 PPP2R2C HEPACAM SLC25A23 DLL3 SYT11 POU3F2 LINC02525 NR4A2 CST3 GABRB1 TNIK OTOF
KIRREL3 GPR37L1 NCDN SMIM45 LMTK3 ADORA1 PHLPP1 BCR GPR27 GNAL HMX1 ITM2C HS3ST5 PIANP AIFM3 RESP18 PLPPR1 CHST1 SLITRK2 NTRK2 TSC22D4 ACBD7 ATP1A2 GRID1 FMN2
SALL3 CCDC106 SOWAHA PANTR1 DLX6 LRTM2 CDH20 RGS9 CACNA1E KCNJ10 KCNF1 RLBP1 YWHAE SOX1-OT RASD2 PEA15 FBXL16 CHST10 CAMKV TMBIM7P ADGRB1 PCP4 CNMD HCN2 SNX32
SH2D5 LSAMP LINC00463 LINC01951 ASIC1 AHCYL1 ARF3 B3GALT5-AS1 SLC32A1 HTR6 KHDC1L OBSCN-AS1 SLC25A18 EFNB3 FBXO2 NKAIN3 CSAG1 LRRC7 STOX1 PCDH10 KIAA0930 GABBR1 C18orf32 ABI2 LINC01122
SMOX ZNF428 RIMS4 LRRTM1 ASPNAT GPR6 ANKS1B HDAC11 ST8SIA3 SOX1 KCNK18 POU3F3 SLC1A4 ROM1 ACTR3B PLPPR3 NWD1 SNTG1 CORT FKBP1B HABP4 PPP3CA KLF16 LRRC4B BAIAP2-DT
RGS14 SP9 ASTN1 LHFPL3 LRRC10B SLCO1C1 NGEF CELF5 ADISSP LINC02304 RANBP3L PCDH9 ALDH5A1 SYT5 OMG ITPK1 HAGHL NLGN3 LHX2 CORO2B NACC2 GPR158-AS1 CRB2 LINC02282 DRC11
MAPK1 ARPP21 GPM6B ALDH7A1 FAM181B PCDHGC3 GRIK4 MAGI2 LINC02123 PPP1R16B ADGRB2 RPRML DCTN1-AS1 GPR88 FAT3 FAM237A POLR3H CDIP1 SDC3 ENKUR ACSBG1 SLC6A1 ELOVL2 PALM NDRG2
WASF3 HTR1D DCX DYNLL2 SRI TMEFF1 DGKB DLGAP3 KCNQ3 ABAT ASRGL1 LIN28B-AS1 LRRTM2 PHYHIPL ANO3 MZT1 ASPHD1 ERI3 PSD BEX4 GNA12 LAMP5 AMER2 TSR2 PRR7
